Organism: Mus musculus
Source: MSigDB 2026.2.Mm, GO cellular component

Members (59):
- Gm6133 (predicted gene 6133)
- Gm6525 (predicted pseudogene 6525)
- Rpl10 (ribosomal protein L10)
- Rpl10a (ribosomal protein L10A)
- Rpl10l (ribosomal protein L10-like)
- Rpl11 (ribosomal protein L11)
- Rpl12 (ribosomal protein L12)
- Rpl13 (ribosomal protein L13)
- Rpl13a (ribosomal protein L13A)
- Rpl14 (ribosomal protein L14)
- Rpl15 (ribosomal protein L15)
- Rpl17 (ribosomal protein L17)
- Rpl18 (ribosomal protein L18)
- Rpl18a (ribosomal protein L18A)
- Rpl19 (ribosomal protein L19)
- Rpl21 (ribosomal protein L21)
- Rpl22 (ribosomal protein L22)
- Rpl23 (ribosomal protein L23)
- Rpl23a (ribosomal protein L23A)
- Rpl24 (ribosomal protein L24)
- Rpl26 (ribosomal protein L26)
- Rpl27 (ribosomal protein L27)
- Rpl27a (ribosomal protein L27A)
- Rpl27rt (ribosomal protein L29, retrotransposed)
- Rpl28 (ribosomal protein L28)
- Rpl29 (ribosomal protein L29)
- Rpl3 (ribosomal protein L3)
- Rpl30 (ribosomal protein L30)
- Rpl31 (ribosomal protein L31)
- Rpl32 (ribosomal protein L32)
- Rpl32-ps1 (ribosomal protein L32, pseudogene 1)
- Rpl34 (ribosomal protein L34)
- Rpl35 (ribosomal protein L35)
- Rpl35a (ribosomal protein L35A)
- Rpl36 (ribosomal protein L36)
- Rpl36a (ribosomal protein L36A)
- Rpl37 (ribosomal protein L37)
- Rpl37a (ribosomal protein L37a)
- Rpl38 (ribosomal protein L38)
- Rpl39 (ribosomal protein L39)
- Rpl39l (ribosomal protein L39-like)
- Rpl3l (ribosomal protein L3-like)
- Rpl4 (ribosomal protein L4)
- Rpl41 (ribosomal protein L41)
- Rpl5 (ribosomal protein L5)
- Rpl6 (ribosomal protein L6)
- Rpl7 (ribosomal protein L7)
- Rpl7a (ribosomal protein L7A)
- Rpl7l1 (ribosomal protein L7-like 1)
- Rpl8 (ribosomal protein L8)
- Rpl9 (ribosomal protein L9)
- Rplp0 (ribosomal protein lateral stalk subunit P0)
- Rplp1 (ribosomal protein lateral stalk subunit P1)
- Rplp1rt (ribosomal protein lateral stalk subunit P1, retrotransposed)
- Rplp2 (ribosomal protein lateral stalk subunit P2)
- Rps12 (ribosomal protein S12)
- Tifab (TRAF-interacting protein with forkhead-associated domain, family member B)
- Uba52 (ubiquitin A-52 residue ribosomal protein fusion product 1)
- Zcchc17 (zinc finger, CCHC domain containing 17)

Set: GOCC_CYTOSOLIC_LARGE_RIBOSOMAL_SUBUNIT
cytosolic large ribosomal subunit
Exact source: GO:0022625
